Organism: Homo sapiens
Source: CellMarker 2.0
Tissue: Synovium
Condition: normal

Marker genes (2):
- PDFGRA: experiment (PMID 32499639)
- PRG4 (proteoglycan 4): experiment (PMID 32499639)

Cell type: Lining fibroblast, Synovium
Papers: Notch signalling drives synovial fibroblast identity and arthritis pathology. Nature 2020 (PMID 32499639)
